GO term: response to oxygen radical
Species: Rattus norvegicus
Database: Gene Ontology annotations
Description: Any process that results in a change in state or activity of a cell or an organism (in terms of movement, secretion, enzyme production, gene expression, etc.) as a result of an oxygen radical stimulus. An oxygen radical is any oxygen species that carries a free electron; examples include hydroxyl radicals and the superoxide anion.
Identifier: GO:0000305
Parent terms: is a response to reactive oxygen species
Child terms with annotated genes: response to superoxide (23); cellular response to oxygen radical (20)
Aspect: biological process
Evidence codes: IEA electronic annotation; TAS traceable author statement

Genes annotated directly (1):
- Txnrd2 (thioredoxin reductase 2): involved in, TAS PMID:9988709; IEA

Further genes annotated to more specific terms (23):
Adprs, Apoa4, Atp7a, Ccs, Cygb, Ercc6, Fancc, Glrx2, Mb, Mpo, Mt3, Nos3, Nqo1, Park7, Parp1, Prdx1, Prdx1l1, Prdx2, Sod1, Sod2, Sod3, Ucp2, Ucp3
